# so (sine oculis)

Organism: Drosophila melanogaster
Source: TFLink, small-scale evidence

Targets (6):
- hh (hedgehog): electrophoretic mobility shift assay,experimental interaction detection [REDfly]; PMID 15901665, 20965965
- ey (eyeless): chromatin immunoprecipitation assay,experimental interaction detection [GTRD,REDfly]; PMID 15901665, 20965965, 27924024
- ato (atonal): chromatin immunoprecipitation assay,electrophoretic mobility shift assay [GTRD,REDfly]; PMID 27693434, 17108002, 20965965, 27924024, 18083159
- so (sine oculis): chromatin immunoprecipitation assay,experimental interaction detection [GTRD,REDfly]; PMID 15901665, 20965965, 27924024
- lz (lozenge): DNase I footprinting,inferred by curator [ORegAnno,REDfly]; PMID 20965965, 14597205, 26578589
- stg (string): electrophoretic mobility shift assay [REDfly]; PMID 20965965, 17714699
